Organism: Caenorhabditis elegans
Source: WormEnrichr library GO Biological Process GeneRIF Predicted zscore
Set type: genes predicted for the term from their co-expression with genes already linked to it

Genes (200):
cku-70, dsh-2, nmy-2, F26G1.1, dom-3, Y37H2A.18, rmh-1, npp-15, C27F2.7, nefr-1, apc-1, spt-16, wago-1, scc-3, hrpk-2, npp-10, K05C4.4, C50B6.3, R11D1.1, C30G12.6, npp-5, mre-11, ints-7, drh-3, parg-1,
scc-1, teg-4, K12D12.5, pig-1, spr-5, pqn-59, zim-3, npp-14, rif-1.1, zyg-12, rgr-1, nfi-1, him-17, H04D03.2, ani-1, bath-12, tbck-1, srgp-1, pole-1, rad-50, lin-35, nop-1, wee-1.3, mcm-3, clk-2,
lin-13, npp-3, smc-6, bltp-2, rga-3, hsr-9, npp-21, Y119C1A.1, citk-2, Y34D9A.3, aap-1, nasp-2, dnsn-1, fcd-2, glp-1, apc-17, C16A11.4, ddx-19, T07C4.3, spd-5, polq-1, set-24, rcor-1, spdl-1, cyk-4,
trr-1, npp-8, drsh-1, mcm-2, lin-54, hcf-1, herd-1, ulp-2, rpb-2, smgl-2, tbcd-1, ccep-97, met-2, hcp-4, dcr-1, lex-1, ani-2, mip-2, T16G12.6, sep-1, gon-4, gei-6, him-1, msh-5, prp-8,
rod-1, Y57A10A.4, aspm-1, mcm-4, ythc-2, apr-1, icp-1, mes-3, gly-14, zen-4, lin-49, cdt-2, bmk-1, thoc-2, usp-48, dscc-1, mtr-4, sumv-1, ubr-5, hcp-1, emb-5, cec-6, C28A5.1, orc-4, set-21,
Y110A7A.9, sas-1, smc-5, atm-1, bath-34, mel-28, rsa-2, pash-1, hcp-6, Y48G1C.8, efl-1, btf-1, ctf-4, C49F5.6, pid-5, orc-1, wrn-1, isw-1, pold-1, mut-7, B0511.12, sin-3, rtel-1, smc-4, xpo-1,
msh-2, bath-2, brf-1, T26A5.2, F55A11.4, athp-1, F57C9.4, plk-1, R119.1, mbtr-1, W09D6.1, spd-2, ints-2, glh-3, ztf-20, C50F2.2, tim-1, rha-1, mes-4, hira-1, hcp-2, snpc-4, duo-3, rad-54.L2, cdc-5L,
ints-4, mus-101, heri-1, F56D2.2, swsn-7, athp-2, Y57A10A.1, C08F8.3, mcm-10, D1044.6, dog-1, set-5, top-2, zyg-9, gsox-1, mcm-7, npp-6, ergo-1, sftb-1, rrf-3, klp-19, msh-6, eri-1, dna-2, duo-1

Set: meiotic sister chromatid cohesion (GO:0051177)
